LMSU
Homo sapiens, Harmonizome dataset CCLE Cell Line Gene Mutation Profiles

A immortal human stomach-derived cell line cell that has the characteristics: Human cell line derived from lymph node metastasis of gastric cancer. (Cell Line Ontology, CLO_0050800)

Set type: cell line
Association: gene-cell line associations by mutation of gene in cell line
Measurement: gene mutation by hybrid capture sequencing

Genes (83):
ADAM28, ADGRG4, AKAP12, ALS2, ASPH, AURKC, BAX, BRSK2, CACNB2, CDH1, CDH3, CDK11B, CDKN2C, CEP43, CHD8, CHIC2, CLTCL1, CSF1R, CTBP2, CUBN, CXCL12, DACH1, DICER1, DNMT3B, EGF,
EPHA6, ERCC2, EXT1, FLI1, FOXP1, GNAS, GRIA3, HIF1A, HNF1A, HSP90B1, ILK, ITPR2, KIT, KMT2C, KNL1, LIF, LRRK2, MAF, MAP3K14, MAPK7, MATK, MCL1, MYLK, MYLK4, NCAM1,
NEK3, NFIA, NFKB1, NPM1, NPRL2, NR1H2, PAX3, PDK1, PGGT1B, PGR, PMS1, PRKCB, PRKDC, PTK2B, PTPRD, RBM15, RECQL4, RGL2, ROBO1, RPS6KA5, RPTOR, SNX19, SRPK1, SSU72, STK31,
TCERG1L, TEC, TMEM123, TP53, TRPS1, TXK, VEGFC, WRN
